Set: negative regulation of apoptotic process
Species: Homo sapiens
Database: Harmonizome dataset GO Biological Process Annotations 2025
Description: Any process that stops, prevents, or reduces the frequency, rate or extent of cell death by apoptotic process. (Gene Ontology, GO_0043066)
Link: http://amigo.geneontology.org/amigo/term/GO:0043066
Set type: biological process
Association: gene-biological process associations from curated gene annotations
Measurement: association by literature curation

Genes (476):
ADAM8 AGAP2 AHI1 AKT1 ALOX12 ANG ANGPT1 ANGPT4 ANGPTL4 ANKLE2 ANP32B ANXA1 ANXA4 ANXA5 API5 APIP APOH ARAF AREL1 ARF4 ARHGAP10 ARHGDIA ARL6IP1 ARMC10 ARMCX5-GPRASP2
ASAH2 ASCL1 ASNS ATAD3A ATF5 AVEN AXL AZU1 BABAM2 BAD BAG1 BAG3 BAG4 BARD1 BCL2 BCL2A1 BCL2L1 BCL2L10 BCL2L12 BCL2L2 BCL3 BDNF BFAR BIRC2 BIRC3
BIRC5 BIRC6 BIRC7 BNIP1 BNIP2 BNIP3 BNIP3L BRAF CAAP1 CAPN3 CARD14 CASP2 CAV1 CBL CBX4 CCL2 CCND2 CD27 CD28 CD38 CD40LG CD44 CD74 CDH5 CDK1
CEACAM5 CEACAM6 CERKL CFLAR CIAPIN1 CIB1 CIDEA CITED1 CITED2 CLCF1 CLEC5A CLN3 CLU CNTF CNTFR COMP COPS5 CPEB4 CREB1 CRIPTO3 CRLF1 CRYAB CSNK2A2 CTNNB1 CTSH
CX3CL1 CX3CR1 CXCR3 DAB2 DDAH2 DDRGK1 DDX3X DFFA DHRS2 DKK1 DLL1 DNAJA1 DNAJA3 DNAJC3 DSG2 DSTYK EGFR EGR3 ERBB2 ERBB3 ERBB4 ERCC5 ERFE EVI2B F2R
FAIM2 FANK1 FASN FATE1 FCMR FFAR4 FGA FGB FGF20 FGG FHL2 FIGNL1 FKBP8 FLNA FLT4 FMN2 FOXB1 FOXE3 FOXO1 FSTL1 FXN FZD9 GAS6 GATA1 GATA2
GATA3 GATA4 GATA6 GCG GCLC GDNF GHRL GLO1 GLYAT GOLPH3 GREM1 GRINA GRK5 GRN GSK3B GSTP1 HAX1 HCK HCLS1 HDAC1 HDAC2 HDAC3 HIGD1A HIGD2A HIPK3
HMGA2 HMGN5 HNRNPK HPN HSP90B1 HSPA1A HSPA1B HSPA5 HSPA9 HSPB1 HSPB2 HSPB6 HSPD1 HSPG2 HTATIP2 HTR2B HTRA2 HYPK ICAM1 IER3 IFI6 IFIT3 IGF1 IGF1R IL10
IL11 IL13 IL2 IL27RA IL2RB IL31RA IL4 IL6 IL6ST IL7 ISL1 ITCH ITGA5 ITGB1 KDM2B KDR KHDC3L KIF14 KLHL20 KRIT1 KRT18 LACRT LAMTOR5 LEF1 LGMN
LIG4 LOC102724652 LONP1 LRP2 LTF LTK MAEA MAG MAGEA4 MALT1 MAP4K4 MAPK7 MAPK8 MAPK8IP2 MAPK8IP3 MAPKAP1 MAZ MBD4 MCL1 MDK MDM2 MED12 MEF2C MERTK MGMT
MIEN1 MINDY4 MLST8 MMP9 MPO MRE11 MSH2 MT3 MTDH MTOR MYC MYDGF MYO18A NAA15 NAA16 NAA35 NAA38 NAIP NCKAP1L NDNF NFATC4 NFE2L2 NFKB1 NGF NIBAN2
NKX2-5 NKX2-6 NLRP3 NME2 NOL3 NOTCH1 NOTCH2 NPM1 NR1H4 NR4A2 NRBP2 NTF3 NTF4 NTRK1 NTRK2 NTSR1 NUAK2 NUGGC NUP62 NUPR1 OPN3 OSR1 PA2G4 PAGE4 PAK4
PARK7 PAX2 PAX7 PDCD10 PDK4 PDPK1 PDPN PHB2 PHIP PIDD1 PIK3CA PIK3R1 PIK3R3 PIM2 PIM3 PINK1 PKHD1 PKN2 PLA2G3 PLAUR PLK1 PLK2 PLK3 POU3F3 POU3F4
POU4F1 PPARGC1A PPEF2 PPIF PPT1 PRAME PRAP1 PRDM9 PRDX2 PRDX3 PRDX5 PRELID1 PRKAA1 PRKAA2 PRKCA PRKCD PRKCG PRKCH PRKCI PRKDC PRKN PRLR PROC PROK2 PRR5
PSEN1 PSMD10 PTK2 PTK2B PTMA PTMS PTPRZ1 PTRH2 QARS1 RAMP2 RB1 RELA RETREG1 RHBDD1 RICTOR RIPK1 RNASE3 RNF144B RNF157 RPL15 RPS3A RPS6KA1 RPS6KA3 RPS6KB1 S100A9
SCG2 SCX SEMA3E SEMA4D SEMA5A SERPINB9 SERPINE1 SET SFRP1 SH3RF1 SH3RF2 SHC1 SHH SIAH2 SIRT1 SIX1 SIX4 SMAD5 SMAD6 SMG9 SNAI2 SNCA SNX6 SOCS2 SOCS3
SOD1 SOD2 SON SOS1 SOX8 SOX9 SPHK1 SPRY2 SRC STIL SUPV3L1 SYNGAP1 TAF9 TAF9B TAX1BP1 TBX1 TBX3 TCIM TEK TENT5B TFAP2A TFAP2B TFRC TGFB3 THBS1
TJP1 TLE1 TMBIM1 TMBIM4 TMBIM6 TMEM14A TMIGD1 TNF TNFAIP3 TNFAIP8 TNFRSF10D TNFRSF6B TNFSF18 TNIP2 TOX3 TP53 TPT1 TREM2 TRIAP1 TSC22D1 TSLP TXNDC5 TYRO3 UBE2Z UFM1
UNC5B VDAC1 VEGFA VEGFB VHL VPS72 VSTM2L VTCN1 WDR73 WFS1 WNK3 WNT1 WNT16 WNT5A WT1 XBP1 XIAP YAP1 YME1L1 YWHAZ ZC3H12A ZFAND6 ZNF16 ZNF268 ZNF304
ZNF830
